Organism: Homo sapiens
Source: miEAA, miRPathDB KEGG mature

microRNAs (1):
hsa-miR-3177-5p

microRNA set: Butanoate metabolism
